ZNF195 (zinc finger protein 195)
Homo sapiens, ChEA3 tissue library, liver

Content: genes co-expressed with the factor in samples of this tissue

Co-expressed genes (300):
ZNF182 TMEM50B MIS12 ANAPC4 RBM39 ZNF211 HNRNPDL PRPF39 OFD1 ZUP1 FAM199X SLC25A36 CEP95 ZNF177 ZNF614 PPP4R3A NAP1L4P1 DNAJB11 DDIT3 HSP90B1 HSPA5 ZNF160 TCP1 ZNF432 VN1R51P
ZNF558 SF3B1 PLEKHH1 MOSPD1 RADX PDIA3 KDM6A ZNF165 DDX52 SSXP10 FNBP4 LCN9 HNRNPA1P64 IQCB1 RGPD6 ZNF761 CCNJ CAPRIN2 FYRD1 PAPOLA RCBTB1 ZRANB3 NRDC ZSCAN12P1 ERP44
GGTLC3 NT5C2 CPT1B CTD-2331H12.5 TMEM41B MIA-RAB4B TSPYL2 ALG13 CTAGE8 SRSF12 PDIA4 HNRNPA1P27 MTF2 MAGED4B PGF PDIA6 MANF ZBTB40 OVOL2 MSTO1 FLRT3 COL4A5 RPRM CNOT11 TDG
PAXBP1 ASXL1 CASK SPINK1 THOC1 FAR1 LGI4 CNKSR1 JADE3 AFP CRELD1 IFRD1 NAA25 CXCL17 TBC1D3K SLC1A3 ZNF204P DNAJC2 HERPUD1 DNA2 MYSM1 CLDN18 NKRF STT3B DUSP13B
ZNF419 RP11-134F2.8 NKTR ZNF202 POLI SRSF11 C20orf202 ZNF223 ZNF530 MORF4L2 COL4A6 MIER3 ZCCHC8 RP11-420K14.1 S100A13 GPBP1 ZNF600 C1orf52 YTHDC1 SPINT1 GGTLC5P TAS2R5 ZSCAN4 RFX6 SUPT7L
TUT4 PRSS46P CRELD2 SKA1 ANKRD49 OCLN GLMN HSF2 GTF2H2C_2 TRPV6 NDUFAF5 BATF3 HNRNPC AC226119.4 TRNP1 SOS1 ZNG1A HYOU1 POLR2B AC011290.5 KCND1 FUNDC1 EDA2R ZNF547 ZNF416
DHX32 NDUFAF7 BTAF1 TCERG1 PKDCC DRAXINP1 SNX32 SEC11A DMRTC1B SRSF10 RBM22 HOOK3 HS6ST2 RSPRY1 ZNF17 H2AP ZNF222 DOCK3 ATAD1 NCBP3 DDX20 EPCAM SENP6 ZNF256 ERMP1
GGT3P ZNF224 C10orf88 AC013268.3 MSTO2P ZNF711 LHFPL2 CTD-2503O16.1 ZSCAN12 FAM9A LAMA1 OTX2 ZNF548 CH17-248H7.2 SLC9A6 GOLM1 NAPB ZNF391 GOLGA6L9 DMTF1 TUBD1 ZNG1F CTD-2583A14.11 RSRP1 ZCCHC4
SCMH1 SPART WSB1 ATP2A2 PPEF1 DDOST CENATAC RP11-488L18.4 RCN2 BRICD5 RP11-56B16.2 ANO9 ESRP1 ZMYM3 THUMPD2 RBM6 ZRANB2 ZNF14 MS4A18 RFPL3 OR8Q1P CCDC160 TAF5 GTF2H2 ZDHHC6
NPHP3 SEL1L IWS1 MED17 HERC2P9 RP11-417L14.1 HP1BP3 DNAJC3 DNAJC10 RP11-34P13.16 GAS2L1P2 EWSR1 XXBAC-BPG111L9.8 MRPL18 STX3 ZBTB24 CTAGE15 AK4 CCNL2 ZNF189 CLEC18B GNRH1 STK26 RBM17 RPS6KB1
SLC7A6OS KATNBL1 TXLNG KCTD6 AP1G2 ZC3H7A AMD1 CHKA PTBP2 U2SURP IPPK UBE2Q2 ERI1 USP32P3 TCEAL8 ZNF549 GOLGA6L4 ZNF334 TIA1 FLRT2 ELP1 ZNF671 FIP1L1 TNFRSF10B AADACL4
TCAF1 SMARCAD1 CATSPERH MYO3A NSUN7 MSANTD2 TMEM31 CEACAM19 CDRT4 USP25 AL355480.4 ZNF675 RBM25 PTPRM TCEAL9 CPAP ARHGAP8 RAD54B NUP107 ZNF518B IST1 ADPGK CSTF2 CCT6A GPC3
